Disease: Neurologic Manifestations
Species: Rattus norvegicus
Database: Rat Genome Database disease ontology annotations
Description: Clinical signs and symptoms caused by nervous system injury or dysfunction.
Identifier: DOID:9003814
Synonyms: Focal Neurologic Deficit; Focal Neurologic Deficits; Neurological Manifestation; Neurological Manifestations; Neurologic Deficit; Neurologic Deficits
Parent terms: is a nervous system disease; is a Signs and Symptoms
Child terms with annotated genes: sensory system disease (9807); immunodeficiency 26 (1); visual epilepsy (175); neurogenic bladder (17); pupil disease (24); somatoform disorder (78); sleep disorder (396); Neuromuscular Manifestations (1294); Pain (510); Neurogenic Inflammation (15); Paresis (66); Neurobehavioral Manifestations (2161); Orthostatic Intolerance (15); Abnormal Reflexes (91); Paralysis (449); Voice Disorders (10); Neurologic Gait Disorders (137); Bilateral Vestibulopathy (1); Vertigo (206); Dyskinesias (1120)
Further genes annotated only to more specific terms: 10349
Evidence codes: ISO sequence orthology

Genes annotated directly (9):
- Atp7a (ATPase copper transporting alpha): ISO from CTD PMID:22815746
- Cndp1 (carnosine dipeptidase 1): ISO from CTD PMID:4673339
- Gata2 (GATA binding protein 2): ISO from ClinVar PMID:23502222
- Tp73 (tumor protein p73): ISO from CTD PMID:24190996
- Gdnf (glial cell derived neurotrophic factor): ISO from CTD PMID:19894114
- Prps1 (phosphoribosyl pyrophosphate synthetase 1): ISO PMID:7593598
- Plat (plasminogen activator, tissue type): ISO from CTD PMID:22436003
- Pitx3 (paired-like homeodomain 3): ISO from CTD PMID:16565358
- Aldh5a1 (aldehyde dehydrogenase 5 family, member A1): ISO from CTD PMID:29031482
